Organism: Homo sapiens
Source: ScType database
Tissue: Stomach

Expressed markers (15):
ACSM3, SHISA2, TFCP2L1, RP11-690G19.4, NOX4, ATP6V0A4, WNK3, ADARB2, STUM, PSEN2, PDE1C, GABRB2, KCNE4, ERBB4, AMACR

Cell type: PDE1C_ACSM3 positive cells, Stomach
